KAT6B (lysine acetyltransferase 6B)
Homo sapiens, ChIP-Atlas target genes

Method: ChIP-seq peaks within 1 kb of the transcription start site, averaged over public experiments; at most 1,000 genes are listed

Genes ranked by mean peak score (1000):
ARID3B PHIP FBXO30 PPP6R2 ZNF713 SDK1 KCTD6 RAB11B MAPKAPK2 RGPD8 RGPD5 GMEB1 CLIC4 SLK DCAKD TTLL12 SLC71A2 DNAJC5 UBE2QL1 SUGP2 ARMC6 SLC71A3P RNPC3 RTN2 PDS5B
AGO2 AXIN1 SMARCD2 MAP3K6 PELI1 GXYLT1 LPGAT1 RGPD6 FLYWCH1 POU2F1 ZBTB8A MSANTD3 LLGL1 TNRC6A POGZ AGTPBP1 PPP3R1 ZC3H7A GTF2A1 USP25 KIAA1549 KHSRP CCSER2 RASSF8 SORT1
SH3PXD2B PKNOX1 EEIG2 ZBED4 NME2 IVNS1ABP SPRY2 SLC5A3 MRPS6 ZNF592 INPP4A SPAG9 LUZP1 UCHL3 COMMD6 MCM9 USP42 PRC1 TMCC1 ELK4 SSH1 PCDH9 EHMT1 ABCD3 SLC2A4RG
MXI1 BRI3BP GRB10 RNF182 MEF2A FOXF2 DGCR8 CTNNBIP1 CCDC117 GLCCI1 CACNG2 ADCY3 FAM107B DAZAP1 MYCBP2 MED13 ANXA4 AAK1 RBFOX2 ID4 ARHGAP26 PTPN9 SOX12 COX20 SUN2
CDV3 PPP1R12C PABPC4 PSKH1 TMED9 CNOT6L TMEM150C ZNF48 KLHDC2 L3MBTL3 NFKB1 ANKRD12 RBBP7 ZFAND6 ZCCHC3 SBK1 USP6NL SOX2 ENHO MED13L DNAJA1 APTX PPM1E FYN MMD
ATMIN WHAMM RHOT1 TMEM248 PRKD3 SIMC1 FOXD1 SNRK IPO9 MAML1 GAS1 KLF5 KBTBD2 PODXL2 TSPAN5 URB2 TAF5L ATP1B3 FHL3 RAPGEF2 CHST10 MARCHF2 CELF4 TRAF3 SREK1
PLEKHA1 GPR137B VKORC1L1 METAP1 BRAF ZNF76 ARHGEF11 RAD54L2 CREM KCTD12 PLEKHF2 KLHL11 CIC MAPK1 CTXN1 ASXL3 SEZ6L2 ASPHD1 IQSEC1 SFMBT1 ERF CPSF6 ARHGAP39 TTL PTPN21
ADGRL1 KCNIP3 CDR2 SMURF1 NOS1AP HDAC4 NDFIP1 KIF13A USP12 RALGPS2 MATCAP2 ANLN PRKCD AKAP7 TMEM131 TCF19 CCHCR1 TRAF7 DMWD CEBPG CD83 GXYLT2 PRKG1 BEND7 MAP3K3
FAM171A1 SPATS2L FZD5 DENND11 IRF2BP2 C8orf33 ZBTB18 AKAP13 FOXK2 FBXO11 PPA1 CDH24 C17orf58 SANBR CBL USF2 KDM7A PPIA GSK3A COQ10B NR2C2 EPM2A WWP1 GALNT10 ZNRF3
RYBP EML1 KLHL5 IKZF2 HMGN1 SPSB1 RAC1 ZDHHC7 NEK7 PRRC2B ST8SIA6 HEXD CEP85L ZNF362 TARS3 KLF15 ENGASE YBEY MCM3AP FLNB CAPN7 DST BEND6 ANKS6 HIPK1
DGKD SPATA1 GNG5 H2AZ2 ST3GAL2 GALNT2 USP31 HOMER2 SPATS2 SPCS3 ZNRF1 KLHL2 CALM1 NUB1 SPEN RBM17 TRIM24 SIK3 EFR3B CDR2L PRDM5 CAMSAP2 MGAT4A HMGA1 KANSL1
ECI1 DEK RUFY1 FKBP5 DGCR2 PBRM1 PANK3 GNL3 NDFIP2 PRDM2 CLSPN PEAK1 HMG20A BRI3 ANK1 ITGA9 CHKA ZNF326 CMTM4 SRSF4 PPP5D1P CALM3 HOXD11 SRSF6 FOXN3
RYK MEX3B FGF18 PKD1 OPN3 CHML TEX2 RAPH1 PHC2 HGSNAT TASOR SOD2 LIFR HDHD5 CSNK2A2 CDC14B ACAT2 ULK1 SMARCB1 AZIN1 TMEM71 PHF20L1 DCAF12 NR1D2 NKIRAS1
STXBP5 RCAN1 KDM6A DCBLD1 WRNIP1 BIRC2 TXNRD3 SRRD SREBF2 ITSN1 HPS4 ARIH2 RABL6 CTXND1 BSN BACH1 PDXDC1 NT5C2 YBX1 GJC1 MPRIP ABHD17C CHSY1 TPTEP2-CSNK1E VAV3
ANK2 TBL1XR1 PDE8A MAP3K2 CSNK1G3 CECR2 CAMSAP1 TBL1X ZNF598 ZBTB14 LRFN4 CREBBP PIK3CA KMT2C ENAH LIN9 RAB32 DNMBP TP53BP2 PDPK1 ZNF618 TMEM201 SLC4A7 PYGO2 LOC101928120
HAPSTR1 SAMD5 ARHGAP17 MAST2 B4GALT6 DNAJB6 PTAR1 GALNT1 TTC13 E2F3 TMEM184B ASCC2 CARNMT1 ZNF609 FARP1 TRPS1 MAN2A2 CACNA2D1 WNT9A GLTP EPB41 EP300 BUD13 ABHD12 RUBCN
FYTTD1 TLNRD1 B4GALT7 WDR41 FDX1 TLE4 TBC1D16 METTL9 RNF157 STXBP3 SBNO2 DNAJB1 USP34 CYTH3 SH3D19 BMP2K GRK6 SAMD8 TMED5 CCDC18 SH3GLB1 TMEM80 DEAF1 TTC7B BAZ1A
ACLY YAF2 TNRC6B BRD3 PTPRU ELAVL1 PCMTD2 LSM11 VCP LIMS1 ENPP1 EIF4G3 TCTA RHOA EPS15L1 TMEM268 CYTH1 USF3 ACVR2A THOC7 ATXN7 ODF2 GNAZ SETD3 AGPAT3
VRK1 SLC22A23 PPP6R1 KCNJ2 GKAP1 TRMT2A RANBP1 PCYT2 FAM241A XRCC5 SEPHS1 UBTF HTATSF1 TRAF4 PPP2R5C RNF11 EPC1 IDH3A NBPF1 FAM117B CCNK ZBTB10 ZNF480 TBX1 MAP3K20
FNDC3B SAV1 CHMP4B CCNE1 ECPAS RMND5B PJA2 CDK19 AMD1 SULF2 REPS1 PLEKHA7 PKN3 MMP24 RPS6KA5 DGLUCY DENND10 CEBPB C3orf70 PALM2AKAP2 BICD2 UBE3C EIF4EBP2 DACH1 UBN2
RBBP8 IMPACT ZCCHC14 WDR91 HESX1 EIF5A APPL1 FCHO2 EPHX1 ARF6 YAP1 WTAP ZNRF2 PCNT NAP1L4 DVL3 C21orf58 CTTNBP2 SLAIN2 BAX FGF2 FAM89A AVEN ARHGEF12 SERTAD2
PCBP2 RNF169 NFATC3 UBC GPRIN1 RYR2 RNF214 PCSK7 E2F1 BPTF FGFR2 TMEM39B PTPN12 FOXD3 GAA ZMIZ1 JMJD1C RAP1GDS1 PCBP3 NRBP1 FMR1 PHTF1 KPNA3 CDON RAVER1
MRPL40 HIRA RMC1 RASA4 ARID5A CCNY EEIG1 NSD2 ADRM1 GGPS1 ARID4B ZFPM2 SMARCA4 HNRNPR RPS6KA2 SULT4A1 MBD2 KDELR2 TOP2B POGK N4BP2 HIPK3 CHD7 CACNA1C YWHAQ
CBFB SIAH2 MAP4K4 MAGI3 CFAP410 YPEL5 CAPNS1 TRIM11 SPPL3 RNF38 FBRSL1 EXT1 ATL2 DOCK5 USP28 SLC1A4 BTBD1 TIAM1 LOC150051 ZNF644 UBE2F SSBP3 GID4 CNOT6 ATPAF2
RXRA COG2 QTMAN STON2 UBE2E3 SET FANCC HNRNPAB TPRN RCC1 ELAPOR2 TSPAN3 NFIA MAN1A1 KIAA0232 ABI2 BRD1 ZNF318 MYH9 EGLN1 DENND5A KIF23 KHDRBS1 POPDC1 ATXN1
FAF1 CDK9 ASXL1 TEX261 PPM1A MISP3 TPPP FAM168B VPS4A SSH2 CLIP1 RAP1A EPS15 EFR3A QKI GSPT1 CLPTM1L RAB4B NOTCH2NLB KLHL23 CLN8 UNC119B TMEM117 COTL1 SFR1
CNNM4 ASAP2 TTYH3 TCFL5 SPTBN2 RHEB RANBP9 IER5 DUSP5 DIDO1 ATAD3B TRNP1 RAB33B NRARP INPP5A STUM PTGFRN ZFAND3 ST3GAL5 SIPA1L2 NUDT4B LRIG1 PPP3CA LMBR1 AKIRIN2
GBX1 UBL3 ST3GAL3 MAF HECTD2 DAP SUSD6 DNAJC6 MAN1A2 HK2 DGKE C17orf67 ZNF217 METTL8 DCAF17 CTCF RNF115 POLR3C MANSC4 KLHL42 TEX9 TBXAS1 RFX7 PCDH1 KLF16
HIPK2 HIP1R PACS2 GTF2E2 C1GALT1 BRF1 THAP1 SETD1A ANKRD9 ABCC1 SORCS1 CKS2 R3HDM2 KLHL8 SPTSSA SMIM19 SLC20A2 ARSB SOX21 RNF130 ZBTB21 THRA SCAF8 NAB1 N4BP1
SLAIN1 NCOR2 ARHGEF3 SLC9A6 MIDEAS MCRIP1 DOCK7 RDX SRD5A1 RNF145 FAM53A COP1 PPP1R13B PLEKHA5 PTPN14 FZD6 ERRFI1 STAU2 NCAPD2 MRPL51 DGAT1 CABLES1 ACTN2 TLE1 BANP
MAEL ILDR2 PHRF1 PHF2 SNTB2 PHF10 ADGRL3 SEMA3C RERE PPM1B SLC25A5 LMNB1 MICALL1 HNRNPD PPM1D PELI2 EPN1 UIMC1 REEP1 RAP1B NOTCH2NLC BOC ARID1B SLC8A1 HELZ
RPS29 PFN2 MLLT1 LRR1 KDM4B ADAM23 RRAGC PLXNA4 PIGQ TCF3 SPINDOC LRP8 SYN2 SH3BP5 YTHDF1 RNF103 PHLPP1 NF2 ZNF862 PBX3 BRPF3 ZMYND11 TBC1D10A REST ARHGEF10L
HPCAL1 RAB11FIP5 ST6GALNAC3 C1orf53 ATP9A SLC35E2B KPNA4 HOXC8 DDX17 AFDN TJP1 SMIM13 GNB4 EPHA6 CCNF BICC1 ZNF282 PRKAG2 HSF2 FOXQ1 BROX AIDA RNF40 CHKB CFAP119
SLC44A1 CYC1 SLC35E2A ARFGEF3 TBC1D12 TBC1D10B PPIL4 NKAIN2 MYL11 MAPK9 ATAD2B WEE1 PGBD5 MRTFA SMG1 SLC6A9 RP9 KRABD3 GATAD2A PDXP CLTCL1 SMYD4 RPA1 RABIF PRPF3
YTHDF2 HECW2 CMIP ZNF367 SF1 SETX PPARG HECTD4 UBE2G1 TMEM169 PECR OGDH CUL3 RASAL2 SYNDIG1L LARGE1 KIAA0930 NCKAP1 ELAC2 SPAST CUX2 RASA2 NFYB CCDC66 FAM131B
CHST12 NBL1 ETV6 CSK ZNF704 NSD3 RMI2 RELB PNRC1 UTP4 TGFBR1 DERPC CHTF8 SMYD2 FHIP2A CNIH4 FURIN ARSA PEDS1-UBE2V1 PEDS1 CITED1 UPF1 RELL1 KIF1B KCMF1
ZFP62 TNS2 ELOVL2 CRY1 PARP1 MAP1LC3B IL17D FBXO31 ZMYND19 LYSET MOAP1 MAPK6 ELOVL5 HNRNPDL ENOPH1 TLCD4-RWDD3 TLCD4 PLCL2 JPT1 DYNC2I2 WAPL SESN3 RABEP2 MYB DOCK3
CRYZL1 CAP2 ALDH9A1 UBXN2A UBE2Q1 RELA PTK7 HEY2 CDKN2C SGPP1 SEMA3F PGAP6 OCRL GNB1 NUDT4 IPMK CDC42EP1 PTBP1 PRKAR2A NANS ZNF786 SRSF7 GPR146 B3GALNT2 NRTN
AGO4 SGK1 CDC7 TEAD1 NELFCD CTDSPL ZNF865 SLC20A1 ZDHHC18 SOCS6 JUND H3-3A LHX6 HOXC13 DTNA QSER1 FAM193B PRKAR2B DSE BCAP29 HEG1 SHB ADARB1 MAFF RHOU
LRRC20 TARBP1 SNX9 MZT1 INSIG1 GOLM1 BORA HEBP1 FAM53B CSNK1E COMMD3-BMI1 COMMD3 NECTIN1 NDUFAF6 CCNE2 CALU GOLGA8A COPRS PTPA GDPD5 CRAT HSPG2 FERMT2 RNF19A ZNF398
